larval cuticle
Drosophila melanogaster, FlyBase phenotype annotations (phenotypic class, or the anatomical structure affected)

Genes whose perturbation gives this phenotype (1):
- Cks30A (Cyclin-dependent kinase subunit 30A): Cks30A<KO> PMID:16033797; Cks30A<RA74> PMID:16033797; Cks30A<HG24> PMID:16033797
